Relations of Homo sapiens APIP in curated interaction databases, through Pathway Commons

APIP interacts with ALOX12B (BioGRID) [PMID 33961781]; APAF1 (BioGRID/HPRD) [PMID 15262985]; ARL4C (BioGRID) [PMID 33961781]; ARMT1 (BioGRID) [PMID 26344197]; BAZ2B (IntAct/BioGRID) [PMID 32296183]; CFAP206 (IntAct/BioGRID) [PMID 25416956]; CUL3 (BioGRID) [PMID 35563538]; DSG4 (IntAct/BioGRID) [PMID 26186194, 28514442, 33961781]; ELAVL1 (BioGRID) [PMID 19322201]; FASTKD2 (IntAct/BioGRID) [PMID 26186194, 28514442, 33961781]; GORASP2 (IntAct/BioGRID) [PMID 32296183]; GSDMA (BioGRID) [PMID 33961781]; HEPHL1 (IntAct/BioGRID) [PMID 26186194, 28514442, 33961781]; HNF4A (BIND) [PMID 14988562]; IL37 (BioGRID) [PMID 33961781]; IMPDH2 (IntAct/BioGRID) [PMID 25416956]; ISOC2 (IntAct/BioGRID) [PMID 28514442, 33961781]; ITGA5 (BioGRID) [PMID 33961781]; KLK7 (BioGRID) [PMID 33961781]; KPRP (BioGRID) [PMID 33961781]; LNX1 (IntAct/BioGRID/HPRD) [PMID 16189514, 25416956, 29892012, 32296183]; LYG2 (IntAct/BioGRID) [PMID 26186194, 28514442, 33961781]; NCBP3 (IntAct) [PMID 26382858]; NDE1 (IntAct/BioGRID) [PMID 26496610]; NIF3L1 (IntAct/BioGRID) [PMID 19060904].
APIP interacts with NTAQ1 (IntAct/BioGRID) [PMID 25416956, 31515488]; NUDT18 (IntAct/BioGRID/HPRD) [PMID 16189514, 19060904, 31515488]; ONECUT1 (BIND) [PMID 14988562]; PDZD4 (IntAct/BioGRID) [PMID 25416956, 31515488]; POF1B (BioGRID) [PMID 33961781]; PPP1CC (IntAct/BioGRID) [PMID 21382349]; PSMA1 (IntAct/BioGRID) [PMID 25416956]; RNASE7 (BioGRID) [PMID 33961781]; SBSN (BioGRID) [PMID 33961781]; SDCBP (IntAct/BioGRID) [PMID 25416956]; SDR9C7 (BioGRID) [PMID 33961781]; SERPINA12 (BioGRID) [PMID 33961781]; SKP1 (IntAct/BioGRID) [PMID 25416956]; SMN1 (IntAct) [PMID 32814053]; SMN2 (IntAct) [PMID 32814053]; TGM1 (BioGRID) [PMID 33961781]; TGM3 (BioGRID) [PMID 33961781]; TNPO2 (IntAct/BioGRID) [PMID 25416956, 31515488]; TRAF1 (IntAct) [PMID 14743216]; TRAF2 (IntAct) [PMID 14743216]; TSC22D4 (IntAct/BioGRID) [PMID 25416956, 33961781]; UBA3 (IntAct/BioGRID) [PMID 26186194, 28514442, 33961781]; VIM (IntAct/BioGRID/HPRD) [PMID 16189514]; VPS25 (IntAct/BioGRID/HPRD) [PMID 16189514]; VSIG8 (IntAct/BioGRID) [PMID 26186194, 28514442, 33961781].
APIP interacts with ZBTB25 (IntAct/BioGRID) [PMID 25416956].